# deoxyribonuclease II activity

Organism: Rattus norvegicus
Source: Gene Ontology annotations
Aspect: molecular function
Evidence codes: IBA biological aspect of ancestor; IDA direct assay; IEA electronic annotation; ISO sequence orthology; ISS sequence or structural similarity

Catalysis of the endonucleolytic cleavage of DNA to nucleoside 3'-phosphates and 3'-phosphooligonucleotide end-products.

Genes annotated directly (2):
- Dnase2 (deoxyribonuclease 2, lysosomal): enables, IEA; ISS; IBA; ISO
- Dnase2b (deoxyribonuclease 2 beta): enables, IDA PMID:10558878; IEA; IBA

Identifier: GO:0004531
Parent terms: is a DNA endonuclease activity, producing 3'-phosphomonoesters
